# ubiquinone biosynthetic pathway

Organism: Rattus norvegicus
Source: Rat Genome Database Pathway Ontology annotations
Evidence codes: IEA electronic annotation; ISO sequence orthology

Those metabolic reactions involved in the biosynthesis of ubiquinone, also known as coenzyme Q. Ubiquinone is a member of the mitochondrial respiratory chain and plays important roles in cellular metabolism.

Genes annotated directly (2):
- Hpd (4-hydroxyphenylpyruvate dioxygenase): IEA from KEGG
- Tat (tyrosine aminotransferase): IEA from KEGG

Genes annotated directly: IEA from KEGG; ISO from SMPDB (5):
Coq2, Coq7, Coq6, Coq5, Coq3

Identifier: PW:0000142
Parent terms: is a metabolic pathway of cofactors, vitamins, nutrients
